Gene set: negative regulation of dendritic spine development
Species: Homo sapiens
Database: Harmonizome dataset GO Biological Process Annotations 2025
Description: Any process that decreases the rate, frequency, or extent of dendritic spine development, the process whose specific outcome is the progression of the dendritic spine over time, from its formation to the mature structure. (Gene Ontology, GO_0061000)
Link: http://amigo.geneontology.org/amigo/term/GO:0061000
Set type: biological process
Association: gene-biological process associations from curated gene annotations
Measurement: association by literature curation

Genes (7):
APOE, EFNA1, GRIN3A, NGEF, NLGN1, PTPRS, SRGAP2C
